Organism: Homo sapiens
Source: Enrichr library Rare Diseases AutoRIF Gene Lists
Set type: genes associated with a disease
Resource: https://amp.pharm.mssm.edu/geneshot/

Genes (118):
- PCNA (proliferating cell nuclear antigen)
- HEY1 (hes related family bHLH transcription factor with YRPW motif 1)
- SOX2 (SRY-box transcription factor 2)
- CDKN1C (cyclin dependent kinase inhibitor 1C)
- CCNB1 (cyclin B1)
- AKT1 (AKT serine/threonine kinase 1)
- TOP2A (DNA topoisomerase II alpha)
- GFAP (glial fibrillary acidic protein)
- RHO (rhodopsin)
- MYF6 (myogenic factor 6)
- CCND2 (cyclin D2)
- HRAS (HRas proto-oncogene, GTPase)
- SRC (SRC proto-oncogene, non-receptor tyrosine kinase)
- STS (steroid sulfatase)
- HGF (hepatocyte growth factor)
- VIP (vasoactive intestinal peptide)
- NANOG (Nanog homeobox)
- PIK3CA (phosphatidylinositol-4,5-bisphosphate 3-kinase catalytic subunit alpha)
- FBXW7 (F-box and WD repeat domain containing 7)
- FOS (Fos proto-oncogene, AP-1 transcription factor subunit)
- CDKN2B (cyclin dependent kinase inhibitor 2B)
- MTOR (mechanistic target of rapamycin kinase)
- CD99 (CD99 molecule (Xg blood group))
- OSCAR (osteoclast associated Ig-like receptor)
- BCR (BCR activator of RhoGEF and GTPase)
- NCOA2 (nuclear receptor coactivator 2)
- HDC (histidine decarboxylase)
- PAX7 (paired box 7)
- CTNNB1 (catenin beta 1)
- SRMS (src-related kinase lacking C-terminal regulatory tyrosine and N-terminal myristylation sites)
- ERBB2 (erb-b2 receptor tyrosine kinase 2)
- PAM (peptidylglycine alpha-amidating monooxygenase)
- OAT (ornithine aminotransferase)
- SMO (smoothened, frizzled class receptor)
- GAN (gigaxonin)
- CEACAM5 (CEA cell adhesion molecule 5)
- NCOA1 (nuclear receptor coactivator 1)
- EGF (epidermal growth factor)
- MYF5 (myogenic factor 5)
- STIM1 (stromal interaction molecule 1)
- KRAS (KRas proto-oncogene, GTPase)
- CDKN1A (cyclin dependent kinase inhibitor 1A)
- GLI2 (GLI family zinc finger 2)
- PLK1 (polo like kinase 1)
- NF1 (neurofibromin 1)
- SHH (sonic hedgehog signaling molecule)
- PTCH1 (patched 1)
- EFS (embryonal Fyn-associated substrate)
- ETV6 (ETS variant transcription factor 6)
- CASP3 (caspase 3)
- YAP1 (Yes1 associated transcriptional regulator)
- NOTCH1 (notch receptor 1)
- EZH2 (enhancer of zeste 2 polycomb repressive complex 2 subunit)
- GLI1 (GLI family zinc finger 1)
- RB1 (RB transcriptional corepressor 1)
- SRI (sorcin)
- CD34 (CD34 molecule)
- SOS1 (SOS Ras/Rac guanine nucleotide exchange factor 1)
- MYOG (myogenin)
- CDKN1B (cyclin dependent kinase inhibitor 1B)
- BCL2 (BCL2 apoptosis regulator)
- MAPK8 (mitogen-activated protein kinase 8)
- PTPN11 (protein tyrosine phosphatase non-receptor type 11)
- MAP2K1 (mitogen-activated protein kinase kinase 1)
- DLK1 (delta like non-canonical Notch ligand 1)
- AGA (aspartylglucosaminidase)
- MCL1 (MCL1 apoptosis regulator, BCL2 family member)
- PAX3 (paired box 3)
- HMGA2 (high mobility group AT-hook 2)
- CD68 (CD68 molecule)
- TNF (tumor necrosis factor)
- FGFR1 (fibroblast growth factor receptor 1)
- BRAF (B-Raf proto-oncogene, serine/threonine kinase)
- CDK2 (cyclin dependent kinase 2)
- TP53 (tumor protein p53)
- MEF2C (myocyte enhancer factor 2C)
- MYOD1 (myogenic differentiation 1)
- TEAD1 (TEA domain transcription factor 1)
- NODAL (nodal growth differentiation factor)
- EGFR (epidermal growth factor receptor)
- ALK (ALK receptor tyrosine kinase)
- DICER1 (dicer 1, ribonuclease III)
- FLI1 (Fli-1 proto-oncogene, ETS transcription factor)
- LSS (lanosterol synthase)
- POLI (DNA polymerase iota)
- NRAS (NRAS proto-oncogene, GTPase)
- IGF2 (insulin like growth factor 2)
- CDKN2A (cyclin dependent kinase inhibitor 2A)
- FGFR4 (fibroblast growth factor receptor 4)
- VEGFA (vascular endothelial growth factor A)
- CDK4 (cyclin dependent kinase 4)
- CXCL11 (C-X-C motif chemokine ligand 11)
- MKI67 (marker of proliferation Ki-67)
- IGF1R (insulin like growth factor 1 receptor)
- AFP (alpha fetoprotein)
- KIT (KIT proto-oncogene, receptor tyrosine kinase)
- BAD (BCL2 associated agonist of cell death)
- MYC (MYC proto-oncogene, bHLH transcription factor)
- CXCR4 (C-X-C motif chemokine receptor 4)
- CXCL12 (C-X-C motif chemokine ligand 12)
- MSN (moesin)
- SCT (secretin)
- MSC (musculin)
- POLE (DNA polymerase epsilon, catalytic subunit)
- IGFBP2 (insulin like growth factor binding protein 2)
- BAX (BCL2 associated X, apoptosis regulator)
- TGFB1 (transforming growth factor beta 1)
- POR (cytochrome p450 oxidoreductase)
- WT1 (WT1 transcription factor)
- GLI3 (GLI family zinc finger 3)
- RAG2 (recombination activating 2)
- DROSHA (drosha ribonuclease III)
- BUB1 (BUB1 mitotic checkpoint serine/threonine kinase)
- STRAP (serine/threonine kinase receptor associated protein)
- BCOR (BCL6 corepressor)
- MDM2 (MDM2 proto-oncogene)
- MYCN (MYCN proto-oncogene, bHLH transcription factor)
- KY (kyphoscoliosis peptidase)

Gene list: Rhabdomyosarcoma embryonal
